# histone H3K79 trimethyltransferase activity

Organism: Aspergillus nidulans FGSC A4
Source: Gene Ontology annotations
Aspect: molecular function
Evidence codes: IEA electronic annotation

Catalysis of the reaction: L-lysyl79-[histone H3] + 3 S-adenosyl-L-methionine = 3 H+ + N6,N6,N6-trimethyl-L-lysyl79-[histone H3] + 3 S-adenosyl-L-homocysteine. This reaction is the successive addition of up to three methyl group to the lysine residue at position 79 of the histone H3 protein, producing H3K79me3.

Genes annotated directly (1):
- dot1 (histone methyltransferase DOT1): enables, IEA

Identifier: GO:0140956
Synonyms: histone H3K79 trimethylase activity; histone lysine N-trimethyltransferase activity (H3-K79 specific); histone trimethylase activity (H3-K79 specific); histone trimethyltransferase activity (H3-K79 specific); histone-H3K79 trimethyltransferase activity
Parent terms: is a histone H3K79 methyltransferase activity
